Organism: Bos taurus
Source: Gene Ontology annotations
Aspect: biological process
Evidence codes: IBA biological aspect of ancestor

Genes annotated directly (1):
- SCT (secretin): involved in, IBA

GO term: positive regulation of pancreatic juice secretion
Any process that increases the rate, frequency or extent of pancreatic juice secretion, the regulated release of pancreatic juice by the exocrine pancreas into the upper part of the intestine.
Identifier: GO:0090187
Parent terms: is a positive regulation of secretion; is a positive regulation of digestive system process; is a regulation of pancreatic juice secretion
Regulates: positively regulates pancreatic juice secretion
